Disease: familial adenomatous polyposis 1
Species: Caenorhabditis elegans
Database: Alliance of Genome Resources disease annotations
Description: A familial adenomatous polyposis that is characterized by predisposition to cancer and that has material basis in heterozygous mutation in the APC gene on chromosome 5q22. Affected individuals usually develop hundreds to thousands of adenomatous polyps of the colon and rectum, a small proportion of which will progress to colorectal carcinoma if not surgically treated.
Identifier: DOID:0080409
Synonyms: adenocarcinoma in adenomatous polyposis coli; FAP1
Parent terms: is a familial adenomatous polyposis; is a autosomal dominant disease
Evidence codes: IEA electronic annotation

Associated genes (1):
- apr-1 (Adenomatous polyposis coli protein;Adenomatous polyposis coli protein-related protein 1): implicated via orthology, IEA based on APC (Hsa), Apc (Dme), Apc2 (Dme)
